Organism: Homo sapiens
Source: DSigDB
Evidence: text mining of abstracts

Genes named with it (1):
- ACY1 (aminoacylase 1): PMID 20454963, 23373797, 24684708, 23417342, 24874096, 24935111

Compound: cephalosporin C
